Organism: Schizosaccharomyces pombe
Source: Gene Ontology annotations
Aspect: biological process
Evidence codes: IBA biological aspect of ancestor; IMP mutant phenotype

Genes annotated directly (2):
- egt1 (ergothioneine biosynthesis protein Egt1): involved in, IMP PMID:24828577
- egt2 (ergothioneine biosynthesis methyltransferase Egt2): involved in, IMP PMID:24828577; IBA

GO term: selenoneine biosynthetic process
The chemical reactions and pathways resulting in the formation of selenoneine.
Identifier: GO:1903257
Synonyms: selenoneine anabolism; selenoneine biosynthesis; selenoneine formation; selenoneine synthesis
Parent terms: is a amino-acid betaine biosynthetic process; is a modified histidine biosynthetic process
